# Skin (part 5 of 6)

Organism: Homo sapiens
Source: Enrichr library Jensen TISSUES
Set type: genes or proteins expressed in a tissue or cell type
Resource: http://tissues.jensenlab.org/

Genes, continued:
PXDN, PXDNL, PXK, PXMP2, PXMP4, PXN, PXT1, PXYLP1, PYCARD, PYCR1, PYCR2, PYCR3, PYDC1, PYGB, PYGL, PYGO1, PYGO2, PYHIN1, PYM1, PYROXD1, PYROXD2, PYURF, PZP, Q5VXX5, Q5VZ43,
Q5XPU7, Q6ZP70, Q6ZRK0, Q6ZRL6, Q6ZUH9, Q86VG7, Q8NAS8, Q8NAX6, Q96NP5, Q9H388, Q9H3B6, Q9H3C3, Q9H960, Q9HAZ8, Q9NXN1, Q9P1D0, Q9P1G6, Q9P1L5, Q9UHS9, Q9UHT3, QARS, QDPR, QKI, QNG1, QPCT,
QPCTL, QPRT, QRFP, QRFPR, QRICH1, QRICH2, QRSL1, QSER1, QSOX1, QSOX2, QTGAL, QTMAN, QTRT1, QTRT2, R3HCC1, R3HCC1L, R3HDM1, R3HDM2, R3HDM4, RAB10, RAB11A, RAB11B, RAB11FIP1, RAB11FIP2, RAB11FIP3,
RAB11FIP4, RAB11FIP5, RAB12, RAB13, RAB14, RAB15, RAB17, RAB18, RAB19, RAB1A, RAB1B, RAB21, RAB22A, RAB23, RAB24, RAB25, RAB26, RAB27A, RAB27B, RAB28, RAB29, RAB2A, RAB2B, RAB30, RAB31,
RAB32, RAB33B, RAB34, RAB35, RAB38, RAB3B, RAB3D, RAB3GAP1, RAB3GAP2, RAB3IL1, RAB3IP, RAB40B, RAB40C, RAB41, RAB4A, RAB4B, RAB4BP, RAB5A, RAB5B, RAB5C, RAB5IF, RAB6A, RAB6B, RAB6C, RAB7A,
RAB8A, RAB8B, RAB9A, RAB9B, RABAC1, RABEP1, RABEP2, RABEPK, RABGAP1, RABGAP1L, RABGGTA, RABGGTB, RABIF, RABL2A, RABL3, RABL6, RAC1, RAC2, RAC3, RACGAP1, RACK1, RAD1, RAD17, RAD18, RAD21,
RAD21L1, RAD23A, RAD23B, RAD50, RAD51, RAD51AP1, RAD51AP2, RAD51B, RAD51C, RAD51D, RAD52, RAD54B, RAD54L, RAD54L2, RAD9A, RAD9B, RADIL, RADX, RAE1, RAET1E, RAET1G, RAET1L, RAF1, RAG2, RAI1,
RAI14, RAI2, RALA, RALB, RALBP1, RALGAPA1, RALGAPA2, RALGAPB, RALGDS, RALGPS1, RALGPS2, RALY, RALYL, RAMAC, RAMP1, RAMP2, RAMP3, RAN, RANBP1, RANBP10, RANBP17, RANBP2, RANBP3, RANBP3L, RANBP6,
RANBP9, RANGAP1, RANGRF, RAP1A, RAP1B, RAP1GAP, RAP1GAP2, RAP1GDS1, RAP2A, RAP2B, RAP2C, RAPGEF1, RAPGEF2, RAPGEF3, RAPGEF4, RAPGEF5, RAPGEFL1, RAPH1, RAPSN, RARA, RARB, RARG, RARRES1, RARRES2, RARS1,
RARS2, RASA1, RASA2, RASA3, RASA4, RASA4B, RASAL1, RASAL2, RASAL3, RASD1, RASEF, RASGEF1A, RASGEF1B, RASGEF1C, RASGRF1, RASGRF2, RASGRP1, RASGRP2, RASGRP4, RASIP1, RASL10A, RASL10B, RASL11A, RASL12, RASSF1,
RASSF2, RASSF3, RASSF4, RASSF5, RASSF6, RASSF7, RASSF8, RASSF9, RAVER1, RAVER2, RB1, RB1CC1, RBAK, RBBP4, RBBP5, RBBP6, RBBP7, RBBP8, RBBP8NL, RBBP9, RBCK1, RBFA, RBFOX2, RBFOX3, RBIS,
RBKS, RBL1, RBL2, RBM10, RBM11, RBM12, RBM12B, RBM14, RBM15, RBM15B, RBM17, RBM18, RBM19, RBM20, RBM22, RBM23, RBM25, RBM26, RBM27, RBM28, RBM3, RBM33, RBM34, RBM38, RBM39,
RBM41, RBM42, RBM43, RBM45, RBM46, RBM47, RBM48, RBM4B, RBM5, RBM6, RBM7, RBM8A, RBMS1, RBMS2, RBMS3, RBMX, RBMX2, RBMXL1, RBMXL3, RBP1, RBP2, RBP5, RBP7, RBPJ, RBPMS,
RBSN, RC3H1, RC3H2, RCAN1, RCAN2, RCAN3, RCBTB1, RCBTB2, RCC1, RCC1L, RCC2, RCCD1, RCE1, RCHY1, RCL1, RCN1, RCN2, RCN3, RCOR1, RCOR2, RCOR3, RCSD1, RDH10, RDH11, RDH12,
RDH13, RDH14, RDH16, RDH5, RDM1, RDX, REC114, REC8, RECK, RECQL, RECQL5, REDIC1, REEP2, REEP3, REEP4, REEP5, REEP6, REG1A, REG1B, REG3G, REG4, REL, RELA, RELB, RELCH,
RELL1, RELL2, RELN, RELT, REM1, REN, RENBP, REP15, REPIN1, REPS1, RER1, RERE, RERG, RERGL, RESF1, RESP18, REST, RET, RETNLB, RETREG1, RETREG2, RETREG3, RETSAT, REV1, REV3L,
REX1BD, REXO1, REXO1L11P, REXO2, REXO4, RFC1, RFC2, RFC3, RFC4, RFC5, RFESD, RFFL, RFK, RFLNB, RFNG, RFPL1, RFPL3S, RFPL4A, RFT1, RFTN1, RFTN2, RFWD3, RFX1, RFX2, RFX3,
RFX5, RFX7, RFXANK, RFXAP, RGCC, RGL1, RGL2, RGL3, RGL4, RGMA, RGMB, RGP1, RGPD1, RGPD3, RGPD4, RGPD6, RGPD8, RGS1, RGS10, RGS11, RGS12, RGS13, RGS14, RGS16, RGS17,
RGS18, RGS19, RGS2, RGS22, RGS3, RGS4, RGS5, RGS6, RGS7, RGS7BP, RGS9BP, RHAG, RHBDD1, RHBDD2, RHBDD3, RHBDF1, RHBDF2, RHBDL1, RHBDL2, RHBG, RHCE, RHCG, RHD, RHEB, RHEBL1,
RHEX, RHNO1, RHOA, RHOB, RHOBTB1, RHOBTB2, RHOBTB3, RHOC, RHOD, RHOG, RHOH, RHOJ, RHOQ, RHOT1, RHOT2, RHOU, RHOV, RHPN1, RHPN2, RIBC1, RIC1, RIC3, RIC8A, RIC8B, RICTOR,
RIDA, RIF1, RIGI, RIIAD1, RILP, RILPL1, RILPL2, RIMBP2, RIMKLA, RIMKLB, RIMOC1, RIMS1, RIMS2, RIMS3, RIMS4, RIN1, RIN2, RIN3, RING1, RINL, RINT1, RIOK1, RIOK2, RIOK3, RIOX2,
RIPK1, RIPK2, RIPK3, RIPK4, RIPOR1, RIPOR3, RIPPLY1, RIPPLY3, RIT1, RITA1, RLBP1, RLF, RLIG1, RLIM, RLN3, RMC1, RMDN1, RMDN2, RMDN3, RMI1, RMI2, RMND1, RMND5A, RMND5B, RMP64,
RNASE1, RNASE11, RNASE2, RNASE6, RNASE7, RNASE9, RNASEH1, RNASEH2A, RNASEH2B, RNASEH2C, RNASEK, RNASEK-C17orf49, RNASEL, RND2, RND3, RNF10, RNF103, RNF11, RNF111, RNF112, RNF113A, RNF113B, RNF114, RNF115, RNF121,
RNF122, RNF123, RNF125, RNF126, RNF128, RNF13, RNF130, RNF133, RNF135, RNF138, RNF139, RNF14, RNF141, RNF144A, RNF144B, RNF145, RNF146, RNF148, RNF149, RNF150, RNF151, RNF152, RNF157, RNF166, RNF167,
RNF168, RNF169, RNF17, RNF170, RNF175, RNF180, RNF181, RNF185, RNF187, RNF19A, RNF19B, RNF2, RNF20, RNF207, RNF208, RNF212, RNF213, RNF214, RNF215, RNF216, RNF217, RNF220, RNF222, RNF24, RNF25,
RNF26, RNF31, RNF32, RNF32-DT, RNF34, RNF38, RNF4, RNF40, RNF41, RNF43, RNF44, RNF5, RNF6, RNF7, RNF8, RNFT1, RNFT2, RNGTT, RNH1, RNLS, RNMT, RNPC3, RNPEP, RNPEPL1, RNPS1,
RO60, ROBO1, ROBO2, ROBO3, ROBO4, ROCK1, ROCK2, ROGDI, ROM1, ROMO1, ROPN1, ROPN1B, ROPN1L, ROR2, RORA, RORB, RORC, RP1, RP1-241P17, RP2, RP9, RPA1, RPA2, RPA3, RPAIN,
RPAP1, RPAP2, RPAP3, RPE, RPF1, RPF2, RPGR, RPGRIP1, RPGRIP1L, RPH3AL, RPIA, RPL10, RPL10A, RPL10L, RPL11, RPL12, RPL13, RPL13A, RPL14, RPL15, RPL17-C18orf32, RPL18, RPL18A, RPL19, RPL21,
RPL22, RPL22L1, RPL23, RPL23A, RPL24, RPL26, RPL26L1, RPL27, RPL27A, RPL28, RPL29, RPL3, RPL30, RPL31, RPL32, RPL34, RPL35, RPL35A, RPL36, RPL36A, RPL36AL, RPL37, RPL37A, RPL38, RPL39,
RPL39L, RPL4, RPL41, RPL5, RPL6, RPL7, RPL7A, RPL7L1, RPL8, RPL9, RPLP0, RPLP1, RPLP2, RPN1, RPN2, RPP14, RPP21, RPP25, RPP25L, RPP30, RPP38, RPP40, RPRD1A, RPRD1B, RPRD2,
RPRML, RPS10, RPS11, RPS12, RPS13, RPS14, RPS15, RPS15A, RPS16, RPS17, RPS18, RPS19, RPS19BP1, RPS2, RPS20, RPS21, RPS23, RPS24, RPS25, RPS26, RPS27, RPS27A, RPS27L, RPS28, RPS29,
RPS3, RPS3A, RPS4X, RPS4Y1, RPS4Y2, RPS5, RPS6, RPS6KA1, RPS6KA2, RPS6KA3, RPS6KA4, RPS6KA5, RPS6KA6, RPS6KB1, RPS6KB2, RPS6KC1, RPS6KL1, RPS7, RPS8, RPS9, RPSA, RPSA2, RPTN, RPTOR, RPUSD1,
RPUSD2, RPUSD3, RPUSD4, RRAGA, RRAGB, RRAGC, RRAGD, RRAS, RRAS2, RRBP1, RREB1, RRH, RRM1, RRM2, RRM2B, RRN3, RRP1, RRP12, RRP15, RRP1B, RRP36, RRP7A, RRP8, RRP9, RRS1,
RSAD1, RSAD2, RSBN1, RSBN1L, RSF1, RSKR, RSL1D1, RSL24D1, RSPH1, RSPH10B, RSPH10B2, RSPH14, RSPH3, RSPH4A, RSPH6A, RSPH9, RSPO1, RSPO2, RSPO3, RSPRY1, RSRC1, RSRC2, RSRP1, RSU1, RTBDN,
RTCA, RTCB, RTF1, RTF2, RTKN, RTL10, RTL3, RTL4, RTL5, RTL6, RTL8A, RTL8B, RTL8C, RTL9, RTN1, RTN2, RTN3, RTN4, RTN4IP1, RTN4R, RTN4RL1, RTN4RL2, RTP2, RTP3, RTP4,
RTP5, RTRAF, RTTN, RUBCN, RUBCNL, RUFY1, RUFY2, RUFY3, RUFY4, RUMY1, RUMY2, RUMY3, RUMY4, RUNDC1, RUNDC3A, RUNDC3B, RUNX1, RUNX1T1, RUNX3, RUSC1, RUSC2, RUSF1, RUVBL1, RUVBL2, RWDD1,
RWDD2A, RWDD2B, RWDD3, RWDD4, RXFP1, RXFP3, RXRA, RXRB, RXRG, RXYLT1, RYBP, RYK, RYR1, RYR2, RYR3, S100A1, S100A10, S100A11, S100A12, S100A13, S100A14, S100A16, S100A2, S100A3, S100A4,
S100A5, S100A6, S100A7, S100A7A, S100A7P3, S100A8, S100A9, S100B, S100P, S100PBP, S100Z, S1PR1, S1PR3, S1PR4, S1PR5, SAA1, SAA4, SAAL1, SAC3D1, SACK1A, SACK1B, SACK1C, SACK1D, SACK1F, SACK1G,
SACK1H, SACM1L, SACS, SAE1, SAFB, SAFB2, SALL1, SALL2, SAMD1, SAMD10, SAMD11, SAMD12, SAMD13, SAMD14, SAMD15, SAMD3, SAMD4A, SAMD4B, SAMD5, SAMD7, SAMD8, SAMD9, SAMD9L, SAMHD1, SAMM50,
SAMSN1, SAMTOR, SANBR, SAP130, SAP18, SAP25, SAP30, SAP30BP, SAP30L, SAPCD1, SAPCD2, SAR1A, SAR1B, SARAF, SARDH, SARNP, SARS1, SARS2, SART1, SART3, SASH1, SASH3, SASS6, SAT1, SAT2,
SATB1, SATB2, SATL1, SAV1, SAXO1, SAXO2, SAXO4, SAXO5, SAXO6, SAYSD1, SBDS, SBF1, SBF2, SBNO1, SBNO2, SBSPON, SC5D, SCAF1, SCAF11, SCAF4, SCAF8, SCAI, SCAMP2, SCAMP3, SCAMP4,
SCAND1, SCAND3, SCAP, SCAPER, SCARA3, SCARA5, SCARB1, SCARB2, SCARF1, SCARF2, SCCPDH, SCD, SCD5, SCEL, SCFD1, SCFD2, SCG2, SCG5, SCGB1C1, SCGB1D2, SCGB1D4, SCGB2A1, SCGB2A2, SCGB2B2, SCGN,
SCIN, SCLT1, SCLY, SCMH1, SCML1, SCML2, SCN10A, SCN11A, SCN1A, SCN1B, SCN2A, SCN2B, SCN3A, SCN4A, SCN4B, SCN7A, SCN9A, SCNM1, SCNN1A, SCNN1B, SCNN1D, SCNN1G, SCO1, SCO2, SCOC,
SCP2, SCP2D1, SCPEP1, SCRG1, SCRIB, SCRN1, SCRN2, SCRN3, SCRT1, SCTR, SCUBE1, SCUBE2, SCUBE3, SCYL1, SCYL2, SCYL3, SDAD1, SDC1, SDC2, SDC3, SDC4, SDCBP, SDCBP2, SDCCAG8, SDE2,
SDF2, SDF2L1, SDF4, SDHA, SDHAF1, SDHAF2, SDHAF3, SDHAF4, SDHB, SDHC, SDHD, SDK1, SDR16C5, SDR39U1, SDR42E1, SDR9C7, SDS, SDSL, SEBOX, SEC11A, SEC11C, SEC13, SEC14L1, SEC14L6, SEC16A,
SEC16B, SEC22A, SEC22C, SEC23A, SEC23B, SEC23IP, SEC24A, SEC24B, SEC24C, SEC24D, SEC31A, SEC31B, SEC61A1, SEC61A2, SEC61B, SEC61G, SEC62, SEC63, SECISBP2, SECISBP2L, SECTM1, SEH1L, SEL1L, SEL1L3, SELE,
SELENBP1, SELENOF, SELENOH, SELENOI, SELENOK, SELENOM, SELENON, SELENOO, SELENOS, SELENOT, SELENOW, SELL, SELP, SELPLG, SEM1, SEMA3A, SEMA3C, SEMA3D, SEMA3E, SEMA3F, SEMA3G, SEMA4A, SEMA4B, SEMA4C, SEMA4D,
SEMA4F, SEMA4G, SEMA5A, SEMA5B, SEMA6A, SEMA6B, SEMA6C, SEMA6D, SEMA7A, SEMG2, SENP1, SENP2, SENP3, SENP5, SENP6, SENP7, SENP8, SEPHS1, SEPHS2, SEPSECS, SEPTIN1, SEPTIN10, SEPTIN11, SEPTIN14, SEPTIN2,
SEPTIN4, SEPTIN5, SEPTIN6, SEPTIN7, SEPTIN8, SEPTIN9, SERAC1, SERBP1, SERF1A, SERF1B, SERF2, SERGEF, SERHL2, SERINC1, SERINC2, SERINC3, SERINC4, SERINC5, SERP1, SERP2, SERPINA1, SERPINA10, SERPINA12, SERPINA3, SERPINA6,
SERPINA7, SERPINB1, SERPINB10, SERPINB12, SERPINB13, SERPINB2, SERPINB3, SERPINB4, SERPINB5, SERPINB6, SERPINB7, SERPINB8, SERPINB9, SERPINC1, SERPINE1, SERPINE2, SERPINF1, SERPINF2, SERPING1, SERPINH1, SERPINI1, SERTAD1, SERTAD2, SERTAD3, SERTAD4,
SESN1, SESN2, SESN3, SESTD1, SET, SETBP1, SETD1A, SETD1B, SETD2, SETD3, SETD4, SETD5, SETD6, SETD7, SETD9, SETDB1, SETDB2, SETMAR, SETX, SEZ6, SEZ6L2, SF1, SF3A1, SF3A2, SF3A3,
SF3B1, SF3B2, SF3B3, SF3B4, SF3B5, SF3B6, SFI1, SFMBT1, SFMBT2, SFN, SFPQ, SFR1, SFRP1, SFRP2, SFRP4, SFRP5, SFSWAP, SFT2D1, SFT2D2, SFTPA1, SFTPA2, SFTPB, SFTPC, SFTPD, SFXN1,
SFXN2, SFXN3, SFXN4, SFXN5, SGCA, SGCB, SGCD, SGCE, SGCG, SGF29, SGIP1, SGK1, SGK2, SGMS1, SGMS2, SGO1, SGO2, SGPL1, SGPP1, SGPP2, SGSH, SGSM1, SGSM2, SGSM3, SGTA,
SGTB, SH2B1, SH2B2, SH2B3, SH2D1B, SH2D3A, SH2D3C, SH2D4A, SH2D4B, SH2D5, SH2D7, SH3BGR, SH3BGRL, SH3BGRL2, SH3BGRL3, SH3BP2, SH3BP4, SH3BP5, SH3BP5L, SH3D19, SH3GL1, SH3GL2, SH3GLB1, SH3GLB2, SH3KBP1,
SH3PXD2A, SH3PXD2B, SH3RF1, SH3RF2, SH3RF3, SH3TC1, SH3TC2, SH3YL1, SHANK1, SHANK2, SHANK3, SHARPIN, SHB, SHC1, SHC2, SHC3, SHCBP1, SHD, SHE, SHF, SHFL, SHH, SHISA3, SHISA4, SHISA5,
SHISA6, SHISA9, SHISAL1, SHKBP1, SHLD1, SHLD2, SHMT1, SHMT2, SHOC2, SHPK, SHPRH, SHQ1, SHROOM1, SHROOM2, SHROOM3, SHROOM4, SHTN1, SIAE, SIAH1, SIAH2, SIDT1, SIDT2, SIGIRR, SIGLEC15, SIGLEC5,
SIGLEC6, SIGLEC7, SIGLEC8, SIGLEC9, SIGLECL1, SIGMAR1, SIK1, SIK2, SIK3, SIKE1, SIL1, SIM1, SIM2, SIMC1, SIN3A, SIN3B, SINHCAF, SIPA1, SIPA1L1, SIPA1L2, SIPA1L3, SIRAL1, SIRAL2, SIRPA, SIRPB1,
SIRPB2, SIRT1, SIRT2, SIRT3, SIRT4, SIRT5, SIRT6, SIRT7, SIT1, SIVA1, SIX2, SIX4, SIX5, SKA1, SKA2, SKA3, SKAP1, SKAP2, SKI, SKIC3, SKIC8, SKIDA1, SKIL, SKOR1, SKP1,
SKP2, SLA, SLAIN1, SLAIN2, SLAMF7, SLAMF8, SLAMF9, SLBP, SLC10A3, SLC10A4, SLC10A6, SLC10A7, SLC11A1, SLC11A2, SLC12A2, SLC12A4, SLC12A6, SLC12A7, SLC12A8, SLC12A9, SLC13A1, SLC13A3, SLC13A5, SLC14A2, SLC15A1,
SLC15A3, SLC15A4, SLC15A5, SLC16A1, SLC16A10, SLC16A11, SLC16A12, SLC16A13, SLC16A14, SLC16A2, SLC16A3, SLC16A4, SLC16A5, SLC16A6, SLC16A7, SLC16A9, SLC17A3, SLC17A4, SLC17A5, SLC17A6, SLC17A7, SLC17A8, SLC17A9, SLC18A2, SLC18B1,
SLC19A1, SLC19A2, SLC19A3, SLC1A1, SLC1A3, SLC1A4, SLC1A5, SLC1A6, SLC1A7, SLC20A1, SLC20A2, SLC22A11, SLC22A13, SLC22A14, SLC22A15, SLC22A16, SLC22A17, SLC22A2, SLC22A23, SLC22A24, SLC22A25, SLC22A3, SLC22A5, SLC22A7, SLC22A9,
SLC23A1, SLC23A2, SLC23A3, SLC24A1, SLC24A2, SLC24A3, SLC24A4, SLC24A5, SLC25A1, SLC25A10, SLC25A11, SLC25A12, SLC25A13, SLC25A14, SLC25A15, SLC25A16, SLC25A17, SLC25A18, SLC25A19, SLC25A2, SLC25A20, SLC25A21, SLC25A22, SLC25A23, SLC25A24,
SLC25A25, SLC25A26, SLC25A27, SLC25A28, SLC25A29, SLC25A3, SLC25A30, SLC25A31, SLC25A32, SLC25A33, SLC25A35, SLC25A36, SLC25A37, SLC25A38, SLC25A39, SLC25A4, SLC25A40, SLC25A42, SLC25A43, SLC25A44, SLC25A45, SLC25A46, SLC25A47, SLC25A48, SLC25A5,
SLC25A51, SLC25A53, SLC25A6, SLC26A1, SLC26A10P, SLC26A11, SLC26A2, SLC26A3, SLC26A6, SLC26A7, SLC26A8, SLC26A9, SLC27A1, SLC27A3, SLC27A4, SLC27A5, SLC27A6, SLC28A1, SLC28A2, SLC28A3, SLC29A1, SLC29A2, SLC29A3, SLC2A1, SLC2A11,
SLC2A12, SLC2A13, SLC2A14, SLC2A2, SLC2A3, SLC2A4RG, SLC2A5, SLC2A7, SLC2A8, SLC2A9, SLC30A1, SLC30A3, SLC30A4, SLC30A5, SLC30A6, SLC30A7, SLC30A8, SLC30A9, SLC31A1, SLC31A2, SLC33A1, SLC33A2, SLC34A1, SLC35A1, SLC35A2,
SLC35A3, SLC35A4, SLC35A5, SLC35B1, SLC35B2, SLC35B3, SLC35B4, SLC35C1, SLC35D1, SLC35D2, SLC35D4, SLC35E1, SLC35E2A, SLC35E2B, SLC35E3, SLC35E4, SLC35F1, SLC35F2, SLC35F3, SLC35F5, SLC35F6, SLC35G1, SLC35H1, SLC36A1, SLC36A2,
SLC36A4, SLC37A1, SLC37A2, SLC37A3, SLC38A1, SLC38A10, SLC38A11, SLC38A12, SLC38A2, SLC38A4, SLC38A5, SLC38A6, SLC38A7, SLC38A9, SLC39A1, SLC39A10, SLC39A11, SLC39A13, SLC39A14, SLC39A2, SLC39A3, SLC39A4, SLC39A5, SLC39A6, SLC39A7,
SLC39A8, SLC39A9, SLC3A2, SLC40A1, SLC41A1, SLC41A2, SLC41A3, SLC43A1, SLC43A2, SLC43A3, SLC44A1, SLC44A2, SLC44A3, SLC44A4, SLC44A5, SLC45A1, SLC45A2, SLC45A3, SLC45A4, SLC46A1, SLC46A2, SLC46A3, SLC47A1, SLC47A2, SLC48A1,
SLC49A3, SLC49A4, SLC4A1, SLC4A11, SLC4A1AP, SLC4A2, SLC4A4, SLC4A5, SLC4A7, SLC4A8, SLC4A9, SLC50A1, SLC51A, SLC51B, SLC52A1, SLC52A2, SLC52A3, SLC5A1, SLC5A11, SLC5A12, SLC5A3, SLC5A5, SLC5A6, SLC5A7, SLC5A9,
SLC60A1, SLC60A2, SLC61A1, SLC66A1, SLC66A1LP, SLC66A2, SLC66A3, SLC67A1, SLC67A2, SLC68A1, SLC6A1, SLC6A11, SLC6A13, SLC6A14, SLC6A15, SLC6A17, SLC6A2, SLC6A20, SLC6A3, SLC6A5, SLC6A6, SLC6A7, SLC6A8, SLC6A9, SLC71A1,
SLC71A2, SLC71A3P, SLC75A1, SLC7A1, SLC7A10, SLC7A14, SLC7A2, SLC7A3, SLC7A5, SLC7A6, SLC7A6OS, SLC7A7, SLC7A8, SLC8A1, SLC8A2, SLC8A3, SLC8B1, SLC9A1, SLC9A2, SLC9A3, SLC9A4, SLC9A5, SLC9A6, SLC9A7, SLC9A8,
SLC9A9, SLC9B1, SLC9B2, SLC9C2, SLC9D1, SLCO1A2, SLCO2A1, SLCO2B1, SLCO3A1, SLCO4A1, SLCO4C1, SLCO5A1, SLCO6A1, SLF1, SLF2, SLFN11, SLFN12, SLFN12L, SLFN13, SLFN14, SLFN5, SLIRP, SLIT1, SLIT2, SLIT3,
SLITRK2, SLITRK3, SLITRK4, SLITRK5, SLITRK6, SLK, SLMAP, SLPI, SLTM, SLU7, SLURP1, SLX1B, SLX4, SLX4IP, SLX9, SMAD1, SMAD2, SMAD3, SMAD4, SMAD5, SMAD7, SMAD9, SMAGP, SMAP1, SMAP2,
SMARCA1, SMARCA2, SMARCA4, SMARCA5, SMARCAD1, SMARCAL1, SMARCB1, SMARCC1, SMARCC2, SMARCD1, SMARCD2, SMARCD3, SMARCE1, SMC1A, SMC2, SMC3, SMC4, SMC5, SMC6, SMCO2, SMCO3, SMCO4, SMCR8, SMDT1, SMG1,
SMG5, SMG6, SMG7, SMG8, SMG9, SMIM10, SMIM11, SMIM14, SMIM15, SMIM19, SMIM2, SMIM20, SMIM21, SMIM23, SMIM24, SMIM29, SMIM5, SMIM7, SMIM8, SMN1, SMN2, SMNDC1, SMO, SMOC1, SMOC2,
SMOX, SMPD1, SMPD2, SMPD3, SMPD4, SMPDL3A, SMPDL3B, SMR3B, SMS, SMTN, SMTNL1, SMTNL2, SMU1, SMUG1, SMURF1, SMURF2, SMYD2, SMYD3, SMYD4, SMYD5, SNAI1, SNAI2, SNAI3, SNAP23, SNAP29,
SNAP47, SNAP91, SNAPC1, SNAPC2, SNAPC3, SNAPC4, SNAPC5, SNAPIN, SNCA, SNCAIP, SNCG, SND1, SNED1, SNF8, SNHG16, SNHG32, SNIP1, SNN, SNORC, SNRK, SNRNP200, SNRNP25, SNRNP27, SNRNP35, SNRNP40,
SNRNP48, SNRNP70, SNRPA, SNRPA1, SNRPB, SNRPB2, SNRPC, SNRPD1, SNRPD2, SNRPD3, SNRPE, SNRPF, SNRPG, SNRPN, SNTA1, SNTB1, SNTB2, SNTG2, SNTN, SNU13, SNUPN, SNURF, SNW1, SNX1, SNX10,
SNX11, SNX12, SNX13, SNX14, SNX15, SNX16, SNX17, SNX18, SNX19, SNX2, SNX20, SNX21, SNX22, SNX24, SNX25, SNX27, SNX29, SNX3, SNX30, SNX31, SNX32, SNX33, SNX4, SNX5, SNX6,
SNX7, SNX8, SNX9, SOAT1, SOAT2, SOBP, SOCS1, SOCS2, SOCS3, SOCS4, SOCS5, SOCS6, SOCS7, SOD1, SOD2, SOD3, SON, SORBS1, SORBS2, SORBS3, SORCS1, SORCS3, SORD, SORL1, SORT1,
SOS1, SOS2, SOST, SOSTDC1, SOWAHB, SOWAHC, SOX10, SOX11, SOX12, SOX13, SOX15, SOX17, SOX18, SOX21, SOX4, SOX5, SOX6, SOX7, SOX8, SOX9, SP1, SP100, SP110, SP140, SP140L,
SP2, SP3, SP4, SP6, SP8, SPA17, SPACA9, SPAG1, SPAG16, SPAG17, SPAG4, SPAG5, SPAG6, SPAG7, SPAG8, SPAG9, SPAM1, SPANXB1, SPANXC, SPANXD, SPANXN4, SPARC, SPARCL1, SPART, SPAST,
SPATA16, SPATA18, SPATA2, SPATA20, SPATA21, SPATA24, SPATA2L, SPATA3, SPATA31D1, SPATA31F1, SPATA31G1, SPATA31H1, SPATA31J1, SPATA32, SPATA33, SPATA45, SPATA6, SPATA6L, SPATA7, SPATA9, SPATC1, SPATC1L, SPATS2, SPATS2L, SPC24,
SPC25, SPCS1, SPCS2, SPCS3, SPDL1, SPDYA, SPDYE3, SPDYE4, SPECC1, SPEF1, SPEF2, SPEG, SPEN, SPG11, SPG21, SPG7, SPHK1, SPHK2, SPHKAP, SPI1, SPIC, SPICE1, SPIDR, SPIN1, SPIN2A,
SPIN2B, SPIN3, SPIN4, SPINDOC, SPINK1, SPINK2, SPINK5, SPINK6, SPINK7, SPINK8, SPINK9, SPINT1, SPINT2, SPIRE1, SPIRE2, SPMAP1, SPMIP3, SPMIP4, SPMIP5, SPMIP8, SPMIP9, SPN, SPNS1, SPNS2, SPNS3,
SPOCD1, SPOCK2, SPON2, SPOP, SPOPL, SPOUT1, SPP1, SPPL2A, SPPL3, SPR, SPRED1, SPRED2, SPRING1, SPRR1A, SPRR1B, SPRR2A, SPRR2B, SPRR2D, SPRR2E, SPRR2G, SPRR3, SPRR4, SPRTN, SPRY1, SPRY2,
SPRY3, SPRY4, SPRYD3, SPRYD4, SPRYD7, SPSB1, SPSB3, SPTA1, SPTAN1, SPTB, SPTBN1, SPTBN2, SPTBN4, SPTLC1, SPTLC2, SPTLC3, SPTSSA, SPTSSB, SPTY2D1, SPX, SPZ1, SQLE, SQOR, SQSTM1, SRA1,
SRARP, SRBD1, SRC, SRCAP, SRCIN1, SRD5A1, SRD5A3, SREBF1, SREBF2, SREK1, SREK1IP1, SRF, SRFBP1, SRGAP1, SRGAP2, SRGAP3, SRGN, SRI, SRL, SRM, SRMS, SRP14, SRP19, SRP54, SRP68,
SRP72, SRP9, SRPK1, SRPK2, SRPK3, SRPRA, SRPRB, SRPX, SRPX2, SRR, SRRD, SRRM1, SRRM2, SRRM3, SRRM4, SRRM5, SRRT, SRSF1, SRSF10, SRSF11, SRSF2, SRSF3, SRSF4, SRSF5, SRSF6,
SRSF7, SRSF9, SRXN1, SRY, SS18, SS18L1, SS18L2, SSB, SSBP1, SSBP2, SSBP3, SSBP4, SSC5D, SSH1, SSH2, SSH3, SSMEM1, SSNA1, SSPN, SSR1, SSR2, SSR3, SSR4, SSRP1, SST,
SSTR1, SSTR2, SSU72, SSX1, SSX2, SSX2B, SSX2IP, SSX3, SSX4, SSX5, ST13, ST14, ST18, ST20, ST3GAL1, ST3GAL2, ST3GAL3, ST3GAL4, ST3GAL5, ST3GAL6, ST6GAL1, ST6GAL2, ST6GALNAC1, ST6GALNAC2, ST6GALNAC4,
ST6GALNAC6, ST7, ST7-OT4, ST7L, ST8SIA1, ST8SIA3, ST8SIA4, ST8SIA6, STAB1, STAB2, STAC, STAC2, STAG1, STAG2, STAG3, STAM, STAM2, STAMBP, STAMBPL1, STAP2, STAR, STARD10, STARD13, STARD3, STARD3NL,
STARD4, STARD5, STARD6, STARD7, STARD8, STARD9, STAT1, STAT2, STAT3, STAT4, STAT5A, STAT5B, STAT6, STATH, STAU1, STAU2, STC1, STC2, STEAP1, STEAP2, STEAP3, STEAP4, STEEP1, STIL, STIM1,
STIM2, STIMATE-MUSTN1, STING1, STIP1, STK10, STK11, STK11IP, STK16, STK17A, STK17B, STK25, STK26, STK32A, STK32B, STK32C, STK33, STK35, STK36, STK38, STK38L, STK39, STK4, STK40, STKLD1, STMN1,
STMN2, STMN3, STMN4, STN1, STOM, STOML1, STOML2, STOML3, STON1, STON2, STOX1, STOX2, STPG1, STRA13, STRA6, STRADB, STRAP, STRBP, STRC, STRIP1, STRIP2, STRN, STRN3, STRN4, STS,
STT3A, STT3B, STUB1, STUM, STX10, STX11, STX12, STX16, STX17, STX18, STX19, STX1A, STX1B, STX2, STX3, STX4, STX5, STX6, STX7, STX8, STXBP1, STXBP2, STXBP3, STXBP4, STXBP5,
STXBP6, STYK1, STYX, STYXL1, STYXL2, SUB1, SUCLA2, SUCLG1, SUCLG2, SUCO, SUDS3, SUFU, SUGCT, SUGP1, SUGP2, SUGT1, SULF1, SULF2, SULT1A1, SULT1A4, SULT1C3, SULT1C4, SULT1E1, SULT2A1, SULT2B1,
SULT4A1, SUMF1, SUMF2, SUMO1, SUMO2, SUMO3, SUMO4, SUN1, SUN2, SUOX, SUPT16H, SUPT20H, SUPT3H, SUPT4H1, SUPT5H, SUPT6H, SUPT7L, SUPV3L1, SURF1, SURF2, SURF4, SURF6, SUSD1, SUSD2, SUSD3,
SUSD4, SUSD5, SUSD6, SUV39H1, SUV39H2, SUZ12, SV2A, SV2C, SVBP, SVEP1, SVIL, SVIP, SVOP, SVOPL, SWAP70, SWI5, SWSAP1, SWT1, SYAP1, SYBU, SYCE1, SYCE2, SYCE3, SYCN, SYCP2,
SYCP2L, SYCP3, SYDE1, SYDE2, SYF2, SYK, SYMPK, SYN1, SYNC, SYNCRIP, SYNDIG1L, SYNE1, SYNE2, SYNE3, SYNGR1, SYNGR2, SYNGR3, SYNGR4, SYNJ1, SYNJ2, SYNJ2BP, SYNPO, SYNPO2, SYNPO2L, SYNRG,
SYP, SYPL1, SYPL2, SYS1, SYT10, SYT12, SYT13, SYT14, SYT15, SYT16, SYT17, SYT2, SYT4, SYT5, SYT6, SYT8, SYT9, SYTL1, SYTL2, SYTL3, SYTL4, SYVN1, SZRD1, SZT2, TAAR1,
TAB1, TAB2, TAB3, TAC1, TACC1, TACC2, TACC3, TACO1, TACR1, TACSTD2, TADA1, TADA2A, TADA2B, TADA3, TAF1, TAF10, TAF11, TAF12, TAF13, TAF15, TAF1A, TAF1B, TAF1C, TAF1D, TAF2
